# ERBB4-ERBB4 signaling pathway

Organism: Mus musculus
Source: Gene Ontology annotations
Aspect: biological process
Evidence codes: IDA direct assay; IEA electronic annotation; IPI physical interaction; ISO sequence orthology

The series of molecular signals initiated by binding of a ligand to the tyrosine kinase receptor ERBB4, followed by ligand-induced homodimerization of ERBB4 and transmission of the signal into the cell by the homodimeric ERBB4 complex. The pathway ends with regulation of a downstream cellular process, e.g. transcription.

Genes annotated directly (7):
- Erbb4 (erb-b2 receptor tyrosine kinase 4): involved in, IDA PMID:23033483; IDA PMID:28822966; IDA PMID:8702723; IDA PMID:9168114; 5 more
- Btc (betacellulin, epidermal growth factor family member): involved in, IEA; ISO PMID:9168114
- Nrg4 (neuregulin 4): involved in, IPI with UniProtKB:Q15303 PMID:12466964
- Nrg3 (neuregulin 3): involved in, IPI with UniProtKB:Q15303 PMID:12466964; IPI with UniProtKB:Q15303 PMID:9275162
- Ereg (epiregulin): involved in, IEA; ISO PMID:9556621
- Nrg2 (neuregulin 2): involved in, IDA PMID:9168115
- Nrg1 (neuregulin 1): involved in, ISO PMID:28822966; ISO PMID:8702723

Identifier: GO:0038138
Synonyms: ERBB4 homodimeric signaling pathway; ERBB4-ERBB4 signalling pathway; HER4-HER4 signaling pathway
Parent terms: is a ERBB4 signaling pathway
